pulmonary alveolar proteinosis with hypogammaglobulinemia
Homo sapiens, GenCC gene-disease validity submissions

Identifier: MONDO:0020840

Genes (1):
- OAS1 (2'-5'-oligoadenylate synthetase 1): strong (autosomal dominant, Labcorp Genetics (formerly Invitae)) PMID:29455859 PMID:34145065; strong (autosomal dominant, PanelApp Australia) PMID:29455859 PMID:34145065; strong (autosomal recessive, PanelApp Australia) PMID:29455859 PMID:34145065; supportive (autosomal dominant, Orphanet) PMID:29455859 PMID:31953170
